Transcription factor: POU4F2 (POU class 4 homeobox 2)
Species: Homo sapiens
Database: ChEA3 tissue library, all tissues
Content: genes co-expressed with the factor in samples of this tissue

Co-expressed genes (300):
ATOH7, MEOX2, WIF1, TMTC2, SIX1, HOXD10, SOSTDC1, FZD1, DKK2, SCN4B, PNMA5, EDNRA, CDC50B, AC009336.19, TGFB2, EPHA5, HOXD9, NR2F1, CNTN2, HOXD1, PRPH, RORB, HOXD4, TNFRSF19, MEOX1,
NR2F2, ADGRA3, KLHL35, PKDCC, THBS3, PCDHGB1, SIX4, ADAMTSL1, YWHAEP7, ANXA1, TLE1, EBF2, HSPA12A, CBLB, ECEL1, RNF144A, RP6-24A23.6, HOXD11, ENPP6, MAGEA4, KANK4, SACS, CUX2, LRP2, CACNA1G,
RP11-598P20.3, NCAM1, EBF3, RP11-959F10.5, RP11-506H20.2, DRGX, ANKRD26P1, HOXD3, EMILIN3, PRKD3, TSPAN9, SCRT1, COL5A2, ZNF608, KRAS, HMGB3P24, FIBCD1, IL17RD, NFATC4, PSORS1C1, OSR1, LGR4, LEMD3, TRBV26OR9-2, ZNF490,
ANK2, CHD7, ENC1, FOXN4, PTTG1P1, RP11-210H10__A.1, TBX2, PRMT8, ZNF704, ZNF19, AC073109.2, SIX6, CNTN6, ZFTA, TAS2R50, GBX2, CRTAC1, OLFML1, LRFN5, GLI1, NT5DC4, KALRN, INSM1, CDON, HOXC12,
TENM4, SPSB4, ILDR2, AUTS2, SPATA25, RUNX1T1, HOXD13, MAB21L1, C2CD5, RCOR2, PBX3, MORN4, GRIP1, MAPK8, CRMP1, PURG, ZNF532, SORCS1, PRDM6, SPRY2, CDH23, EPHB2, STX2, RPS13P2, GRIK3,
PROX1, TMEM26, PTPRQ, ZPR1P1, VIM, CTD-2267D19.4, RP11-814E24.3, DCHS1, PAPSS1, PDC, EGFLAM, HMX1, MYO16, DCLK1, RSU1, NKAIN1, ZNF603P, MARCKSL1, PLEKHG1, KIAA0408, DCHS2, SPON1, CTAG2, RP11-795H16.2, NRP2,
ZFP37, GTF2I, HDAC2, NKAP, AC138028.1, GAREM2, OR52T1P, ELFN1, LL0XNC01-16G2.1, CA10, ZDHHC11, OR7E7P, ALDH1A1, ROBO2, ARHGEF40, PTPRD, THSD7A, ZFHX4, SH3PXD2B, OLIG3, HEATR9, POU3F4, HAP1, KRT18P61, LHX1,
DTX4, SRGAP3, FBXO11, MPDZ, CRB1, RPL19P13, NUTM2HP, EIF4A2P2, USP32P3, PLXNA3, MARCHF11, ADD3, TBX18, SSU72L6, RP11-432M8.8, MEX3B, RHEBP1, ZFPM2, GPR156, GLT8D2, FZD3, USP49, RP11-231P20.6, TRIM49D1, EIF5A2P1,
TRIM53CP, PRICKLE1, CLEC4F, TMEM187, RP11-530A18.1, DISP3, ANKRD50, AJAP1, RHOQP2, ZNF462, CHRNB3, RP11-123M21.2, UNCX, TRIM43, DRAXIN, NSD2, CELF3, ACVR2B, RFPL4B, GRM2, CDH12, LOC102724594, RP11-366M4.19, FGF16, FAT3,
HECTD4, RP11-152F13.10, PYGO1, FOXA2, RP11-432M8.11, STOX2, C1QL4, SULF1, PTF1A, EFNA3, ARID1A, ATF7, FRG2B, SSU72L4, NOP56P2, ALCAM, TRIM49C, SORCS2, PPP1R9A, KRT18P16, TRIM43B, TRAV8-4, SPAG11B, NHLH1, RBM8B,
FGF11, TRIM51BP, SCN3A, KAT6B, FRG2C, VDAC1P7, KIF26B, TRIM49D2, GSK3B, ELAVL4, RRAGA, RSRC2, POU6F2, INTS3, NF1P8, KIF3A, DPYSL5, PCBP4, TAF9P3, NELFA, EBF1, PLA2G12A, CACNA2D3, RGS6, SSU72L5,
PRR23D1, ZMYND12, CTAGE14P, MTNR1A, HS3ST5, MAP6, RP11-548H18.2, RBFOX2, CCNI, HSPB1P2, TRIM53AP, MTND6P7, PAICSP4, POGZ, CDH9, MVB12B, HMGN1P8, AMOTL1, RP11-365H23.1, KDM4E, TRIM49B, C1DP2, TBXA2R, S1PR3, ATF7IP
